Organism: Saccharomyces cerevisiae
Source: YeastEnrichr library InterPro Domains 2019
Set type: genes whose proteins contain a domain or belong to a family

Genes (10):
- GIS2 (mRNA-binding translational activator GIS2)
- TY3B-I
- MPE1 (cleavage polyadenylation factor subunit MPE1)
- TY3A-I
- AIR2 (TRAMP complex RNA-binding subunit)
- MSL5 (mRNA splicing protein MSL5)
- AIR1 (TRAMP complex RNA-binding subunit)
- TY3B-G
- SLU7 (mRNA splicing protein SLU7)
- TY3A-G

Gene list: Zinc finger, CCHC-type
